3-oxoadipate CoA-transferase activity
Candida parapsilosis CDC317, Gene Ontology annotations

Catalysis of the reaction: 3-oxoadipate + succinyl-CoA = 3-oxoadipyl-CoA + succinate.

Identifier: GO:0047569
Parent terms: is a CoA-transferase activity
Aspect: molecular function
Evidence codes: TAS traceable author statement

Genes annotated directly (1):
- OSC1: enables, TAS PMID:27707801
